Set: Short chain acyl CoA dehydrogenase deficiency
Species: Homo sapiens
Database: Enrichr library Rare Diseases AutoRIF ARCHS4 Predictions
Set type: genes associated with a disease
Resource: https://amp.pharm.mssm.edu/geneshot/

Genes (200):
CYP4F2, CFHR2, HABP2, AADAC, GYS2, SERPINF2, F12, C8A, CP, CFH, SERPINA1, PCSK6, SLC38A3, SLC39A14, SULT2A1, ORM1, MBL2, NR1I2, LDHD, FGL1, F13B, CFB, ITIH1, GJB1, HGD,
C2, F9, KNG1, FTCD, ADH1A, ANGPTL3, C4B, HPX, UGT2B7, AMBP, EPHX1, APOC2, CYP2C9, CYP2C18, AKR1C4, RP4-608O15.3, PC, OTC, CYP2A6, SEC16B, ADH4, ACSM2A, MAOB, SLC2A2, CFHR5,
C4BPA, TMPRSS6, ANG, AOX1, ADH1B, PROC, CYP8B1, ASL, FGA, PIPOX, UGT1A3, MST1, MAT1A, SLC28A1, GCKR, HPD, ASGR1, SLC22A7, CYP4A11, PLG, UGT1A9, CYP2D6, RP5-966M1.6, SEMA4G, TDO2,
C4A, APOC4-APOC2, FMO3, APOC1, C6, ABCC2, ABCB11, CFHR1, RBP5, C8B, PRODH2, SHMT1, APCS, BHMT, ABCG8, SLCO1B1, PLA2G12B, C9, ACSM2B, SERPINC1, POR, AFM, UGT2B10, PCK1, C3P1,
HPR, ACSM5, RBP4, HRG, APOC3, ALB, RGN, CFI, ASGR2, HPN, G6PC1, GBP7, APOA2, MTND4P20, HAO1, FGG, SMLR1, AHSG, PON1, GATM, ARG1, ALDH4A1, INHBC, HSD17B6, ABCG5,
UGT1A4, TMT1A, SLC22A1, AGXT, APOH, CYP2C8, UROC1, AGXT2, NAT2, ALDH1L1, PCK2, SERPINA11, ABCC6, CPB2, PGLYRP2, VTN, ACOT12, SERPIND1, TF, HNF4A, ABCB4, UGT2B15, SERPINA5, ADH6, APOF,
ITIH3, TAT, F5, HAO2, ENTPD5, ITIH4, PAH, HP, C5, CYP2E1, SLC10A1, MST1P2, APOA5, BHMT2, SLC25A47, F11, HGFAC, F2, MLXIPL, A1CF, APOM, C3, BAAT, CES1, NR1H4,
ACOX2, CFHR4, AGT, F7, C2orf72, UGT2B4, FGB, SERPINA4, SAA4, ORM2, FMO5, CFHR3, HYAL1, EHHADH, APOB, SERPINA7, CYP4A22, GLYAT, ITIH2, SELENOP, ADH1C, DPYS, PLGLB2, GLYCTK, SLC27A2
